Transcription factor: TFDP1 (transcription factor Dp-1)
Species: Homo sapiens
Database: TFLink, small-scale evidence

Targets (10):
- DHFR (dihydrofolate reductase): chromatin immunoprecipitation assay, inferred by curator [GTRD, ReMap, TRRUST]; PMID 14618416, 29087512, 29126285, 27924024
- PCNA (proliferating cell nuclear antigen): chromatin immunoprecipitation assay, inferred by curator [GTRD, ReMap, TRRUST]; PMID 14618416, 29087512, 29126285, 27924024
- MYBL2 (MYB proto-oncogene like 2): chromatin immunoprecipitation assay, inferred by curator [GTRD, ReMap, TRRUST]; PMID 14618416, 29087512, 29126285, 27924024
- RRM1 (ribonucleotide reductase catalytic subunit M1): chromatin immunoprecipitation assay, inferred by curator [GTRD, ReMap, TRRUST]; PMID 14618416, 29087512, 29126285, 27924024
- NRIP1 (nuclear receptor interacting protein 1): inferred by curator [TRRUST]; PMID 29087512, 22629304
- TYMS (thymidylate synthetase): chromatin immunoprecipitation assay, inferred by curator [GTRD, ReMap, TRRUST]; PMID 14618416, 29087512, 29126285, 27924024
- CAV1 (caveolin 1): chromatin immunoprecipitation assay, inferred by curator [GTRD, TRED, TRRUST]; PMID 10684646, 17202159, 29087512, 27924024
- TP53 (tumor protein p53): chromatin immunoprecipitation assay, inferred by curator [GTRD, ReMap, TRRUST]; PMID 8557038, 29087512, 29126285, 27924024
- CCNE1 (cyclin E1): chromatin immunoprecipitation assay, inferred by curator [GTRD, KEGG_via_DoRothEA, ReMap, TRRUST]; PMID 29126285, 27899662, 27924024, 14618416, 29087512, 12029633
- CDK1 (cyclin dependent kinase 1): chromatin immunoprecipitation assay, inferred by curator [GTRD, ReMap, TRRUST]; PMID 14618416, 29087512, 29126285, 27924024
